# TG(18:2(9Z,12Z)/22:2(13Z,16Z)/18:4(6Z,9Z,12Z,15Z))

Organism: Homo sapiens
Source: Harmonizome dataset HMDB Metabolites of Enzymes
Set type: metabolite
Association: protein-metabolite associations by manual literature curation
Measurement: association by literature curation

Genes (34):
- APOA1 (apolipoprotein A1)
- APOA4 (apolipoprotein A4)
- APOA5 (apolipoprotein A5)
- APOB (apolipoprotein B)
- APOC3 (apolipoprotein C3)
- APOE (apolipoprotein E)
- CD36 (CD36 molecule (CD36 blood group))
- CEL (carboxyl ester lipase)
- CES1 (carboxylesterase 1)
- CETP (cholesteryl ester transfer protein)
- CPT1A (carnitine palmitoyltransferase 1A)
- CPT1B (carnitine palmitoyltransferase 1B)
- CPT2 (carnitine palmitoyltransferase 2)
- DGAT1 (diacylglycerol O-acyltransferase 1)
- DGAT2 (diacylglycerol O-acyltransferase 2)
- LIPA (lipase A, lysosomal acid type)
- LIPC (lipase C, hepatic type)
- LIPE (lipase E, hormone sensitive type)
- LIPF (lipase F, gastric type)
- LIPG (lipase G, endothelial type)
- LPL (lipoprotein lipase)
- MGLL (monoglyceride lipase)
- MOGAT1 (monoacylglycerol O-acyltransferase 1)
- MOGAT2 (monoacylglycerol O-acyltransferase 2)
- MOGAT3 (monoacylglycerol O-acyltransferase 3)
- MTTP (microsomal triglyceride transfer protein)
- P4HB (prolyl 4-hydroxylase subunit beta)
- PLB1 (phospholipase B1)
- PNLIP (pancreatic lipase)
- PNLIPRP1 (pancreatic lipase related protein 1)
- PNLIPRP2 (pancreatic lipase related protein 2 (gene/pseudogene))
- PNPLA3 (patatin like domain 3, 1-acylglycerol-3-phosphate O-acyltransferase)
- PNPLA4 (patatin like domain 4, phospholipase and triacylglycerol lipase)
- SLC27A1 (solute carrier family 27 member 1)

Link: http://www.hmdb.ca/metabolites/HMDB52705
